increased susceptibility to viral infection induced morbidity/mortality
Rattus norvegicus, Rat Genome Database, Mammalian Phenotype annotations

increased likelihood that an organism will display the expected moribund state caused by a viral invasion or from components of or toxins produced by a virus

Identifier: MP:0009791
Synonyms: decreased resistance to viral infection induced morbidity/mortality; increased sensitivity to viral infection induced morbidity/mortality; increased viral infection induced morbidity/mortality
Parent terms: is a increased susceptibility to viral infection; is a increased susceptibility to infection induced morbidity/mortality

Genes whose perturbation gives this phenotype (1):
- Ifnar1 (interferon alpha and beta receptor subunit 1): PMID:27999109
